Organism: Homo sapiens
Source: DGIdb

Targets (5):
- ADORA2B (adenosine A2b receptor): inhibitor; GuideToPharmacology
- BIRC5 (baculoviral IAP repeat containing 5): NCI
- CASP1 (caspase 1): inhibitor; GuideToPharmacology
- FAS (Fas cell surface death receptor): NCI
- IL1R1 (interleukin 1 receptor type 1): NCI

Compound: AS101
